# signaling adaptor activity

Organism: Rattus norvegicus
Source: Gene Ontology annotations
Aspect: molecular function
Evidence codes: IBA biological aspect of ancestor; IDA direct assay; IEA electronic annotation; ISO sequence orthology; ISS sequence or structural similarity

The binding activity of a molecule that brings together two or more molecules in a signaling pathway, permitting those molecules to function in a coordinated way. Adaptor molecules themselves do not have catalytic activity.

Genes annotated directly (4):
- Dab1 (DAB adaptor protein 1): enables, ISS; ISO
- Nlrp3 (NLR family, pyrin domain containing 3): enables, ISS; IEA; ISO
- Nos1ap (nitric oxide synthase 1 adaptor protein): enables, IDA (has input Nos1) PMID:9459447
- Sting1 (stimulator of interferon response cGAMP interactor 1): enables, ISS; IEA; ISO

Genes annotated directly: enables, IBA (16):
- Abi3 (ABI family, member 3)
- Card10 (caspase recruitment domain family, member 10)
- Dok1 (docking protein 1)
- Dok3 (docking protein 3)
- Dok4 (docking protein 4)
- Dok6 (docking protein 6)
- Nck2 (NCK adaptor protein 2)
- Socs6 (suppressor of cytokine signaling 6)
- Socs7 (suppressor of cytokine signaling 7)
- Ticam2 (TIR domain containing adaptor molecule 2)
- Traf1 (TNF receptor-associated factor 1)
- Traf3 (Tnf receptor-associated factor 3)
- Traf4 (Tnf receptor associated factor 4)
- Traf5 (TNF receptor-associated factor 5)
- Traf6 (TNF receptor associated factor 6)
- Wdr59 (WD repeat domain 59)

Genes annotated directly: enables, IEA; ISO (25):
- Ticam1 (TIR domain containing adaptor molecule 1)
- Aim2 (absent in melanoma 2)
- Irak2 (interleukin-1 receptor-associated kinase 2)
- Myd88 (MYD88, innate immune signal transduction adaptor)
- Tradd (TNFRSF1A-associated via death domain)
- Bcl10 (BCL10, immune signaling adaptor)
- Irs2 (insulin receptor substrate 2)
- Tax1bp1 (Tax1 binding protein 1)
- Bank1 (B-cell scaffold protein with ankyrin repeats 1)
- Cdc42se2 (CDC42 small effector 2)
- Ripk2 (receptor-interacting serine-threonine kinase 2)
- Dok7 (docking protein 7)
- Gpr161 (G protein-coupled receptor 161)
- Hcls1 (hematopoietic cell specific Lyn substrate 1)
- Mavs (mitochondrial antiviral signaling protein)
- Sqstm1 (sequestosome 1)
- Fadd (Fas associated via death domain)
- Khdrbs1 (KH RNA binding domain containing, signal transduction associated 1)
- Stat3 (signal transducer and activator of transcription 3)
- Wwc2 (WW and C2 domain containing 2)
- Ripk1 (receptor interacting serine/threonine kinase 1)
- Stap1 (signal transducing adaptor family member 1)
- Irak1 (interleukin-1 receptor-associated kinase 1)
- Mroh2b (maestro heat-like repeat family member 2B)
- Sh2b2 (SH2B adaptor protein 2)

Genes annotated directly: enables, ISO (26):
- Wwc1 (WW and C2 domain containing 1)
- Wwc3 (WWC family member 3)
- Rack1 (receptor for activated C kinase 1)
- Nlrp6 (NLR family, pyrin domain containing 6)
- Axin1 (axin 1)
- Bin1 (bridging integrator 1)
- Ddx3x (DEAD-box helicase 3, X-linked)
- Dab2ip (DAB2 interacting protein)
- Bex2 (brain expressed X-linked 2)
- Ywhae (tyrosine 3-monooxygenase/tryptophan 5-monooxygenase activation protein, epsilon)
- Tirap (TIR domain containing adaptor protein)
- Zdhhc11 (zDHHC palmitoyltransferase 11)
- Fcrl2 (Fc receptor-like 2)
- Irak1bp1 (interleukin-1 receptor-associated kinase 1 binding protein 1)
- Nlrp1a (NLR family, pyrin domain containing 1A)
- Ikbkg (inhibitor of nuclear factor kappa B kinase regulatory subunit gamma)
- Ldlrap1 (low density lipoprotein receptor adaptor protein 1)
- Abi2 (abl-interactor 2)
- Lat (linker for activation of T cells)
- Caprin1 (cell cycle associated protein 1)
- Nf2 (NF2, moesin-ezrin-radixin like (MERLIN) tumor suppressor)
- Irs1 (insulin receptor substrate 1)
- Scrib (scribble planar cell polarity protein)
- Cab39 (calcium binding protein 39)
- Lamp2 (lysosome associated membrane protein 2)
- Fmr1 (fragile X messenger ribonucleoprotein 1)

Genes annotated directly: enables, IBA; ISO (4):
Abi1, Blnk, Crkl, Gab1

Genes annotated directly: enables, IEA (4):
Sarm1, Sh2b1, Sh2b3, Stap2

Genes annotated directly: enables, IBA; IEA; ISO (6):
- Crk (CRK proto-oncogene, adaptor protein)
- Sla2 (Src-like-adaptor 2)
- Hax1 (HCLS1 associated protein X-1)
- Card9 (caspase recruitment domain family, member 9)
- Traf2 (Tnf receptor-associated factor 2)
- Nck1 (NCK adaptor protein 1)

Further genes annotated to more specific terms (47):
- Sorbs1 (sorbin and SH3 domain containing 1)
- Cdh5 (cadherin 5)
- Cd19 (CD19 molecule)
- Gnb2 (G protein subunit beta 2)
- Mapk8ip2 (mitogen-activated protein kinase 8 interacting protein 2)
- Ksr1 (kinase suppressor of ras 1)
- Dok2 (docking protein 2)
- Spag9 (sperm associated antigen 9)
- Shank1 (SH3 and multiple ankyrin repeat domains 1)
- Homer2 (homer scaffold protein 2)
- Rgs14 (regulator of G-protein signaling 14)
- Ptpn11 (protein tyrosine phosphatase, non-receptor type 11)
- Nup62 (nucleoporin 62)
- Frs3 (fibroblast growth factor receptor substrate 3)
- Frs2 (fibroblast growth factor receptor substrate 2)
- Akap13 (A-kinase anchoring protein 13)
- Map2k2 (mitogen activated protein kinase kinase 2)
- Irs3 (insulin receptor substrate 3)
- Pdlim5 (PDZ and LIM domain 5)
- Gnb1 (G protein subunit beta 1)
- Gnb4 (G protein subunit beta 4)
- Iqgap1 (IQ motif containing GTPase activating protein 1)
- Ksr2 (kinase suppressor of ras 2)
- Ifnar1 (interferon alpha and beta receptor subunit 1)
- Gngt1 (G protein subunit gamma transducin 1)
- Gnb3 (G protein subunit beta 3)
- Grb10 (growth factor receptor bound protein 10)
- Pag1 (phosphoprotein membrane anchor with glycosphingolipid microdomains 1)
- Mapk8ip1 (mitogen-activated protein kinase 8 interacting protein 1)
- Gnb5 (G protein subunit beta 5)
- Magi2 (membrane associated guanylate kinase, WW and PDZ domain containing 2)
- Lrrk2 (leucine-rich repeat kinase 2)
- Pxn (paxillin)
- Sh3rf1 (SH3 domain containing ring finger 1)
- Map2k1 (mitogen activated protein kinase kinase 1)
- ENSRNOG00000066938
- Grip1 (glutamate receptor interacting protein 1)
- Spata2 (spermatogenesis associated 2)
- Pick1 (protein interacting with PRKCA 1)
- Grb2 (growth factor receptor bound protein 2)
- Git1 (GIT ArfGAP 1)
- Shank3 (SH3 and multiple ankyrin repeat domains 3)
- Irs4 (insulin receptor substrate 4)
- Shb (SH2 domain containing adaptor protein B)
- Shc1 (SHC adaptor protein 1)
- Mapk8ip3 (mitogen-activated protein kinase 8 interacting protein 3)
- Gab2 (GRB2-associated binding protein 2)

Identifier: GO:0035591
Synonyms: signaling protein recruiting activity; signalling adaptor activity
Parent terms: is a protein-macromolecule adaptor activity
Child terms with annotated genes: MAP kinase scaffold activity (12); JAK pathway signal transduction adaptor activity (1); signaling receptor complex adaptor activity (46)
